# OSR2 (odd-skipped related transciption factor 2) (part 2 of 2)

Organism: Homo sapiens
Source: GTRD 20.06
Method: at least one ChIP-seq meta-cluster of the factor in the promoter, -1000 to +100 bp from the transcription start site

Bound genes, continued:
HOXB4 HOXB5 HOXB7 HOXB9 HOXC11 HOXC13-AS HOXC4 HOXC5 HOXD11 HP1BP3 HPS6 HR HRCT1 HS1BP3 HS3ST2 HS3ST3A1 HS3ST3B1 HS3ST5 HS6ST3 HSD17B14 HSF2 HSF2BP HSP90AB1 HSPA4 HSPA9
HSPB3 HSPB6 HSPBAP1 HSPE1P24 HTR3A HTR5A HTT-AS HUNK HUWE1 HYCC2 HYKK IBTK ICA1L ICAM4 ICAM4-AS1 ICAM5 ICE1 ID2 IDE IDH1 IDH1-AS1 IDH2 IDUA IER3 IFFO1
IFI30 IFI6 IFITM1 IFRD1 IFT122 IFT140 IFT81 IFTAP IGF1R IGF2BP3 IGFBP6 IGFL4 IGFLR1 IGLV1-47 IKBIP IL12A-AS1 IL13RA1 IL15 IL15RA IL17RC IL17RE IL18BP IL21R IL6 IL6R
ILF3 ILKAP ILRUN IMP3 IMP3P2 IMP4 IMPA2 IMPDH1 INHBA INKA2 INKA2-AS1 INO80D INO80E INPP5F INPP5J INPP5K INPPL1 INSIG2 INSM1 INSM2 INTS11 INTS15 INTS2 INTS3 INTS4
INTS5 INTS6 INTS6-AS1 INTS6L INTS6L-AS1 INTS8 IP6K2 IPCEF1 IPMK IPO13 IPO4 IPO8 IQCH-AS1 IQCN IQGAP1 IQGAP2 IQGAP3 IQSEC1 IQSEC2 IRF2 IRF2-DT IRF2BP1 IRF3 IRF9 IRGQ
IRS2 IRS4 ISG15 ISG20 ISLR2 ISLR2-AS1 ISM1 IST1 ISYNA1 ITFG2 ITFG2-AS1 ITGA5 ITGA7 ITGAD ITGAV ITGB1 ITGB1-DT ITGB3BP ITGB8 ITIH4 ITM2B ITPKC ITPR1 ITPR2 ITPRIP
ITSN1 ITSN2 IZUMO1 IZUMO4 JADE1 JAKMIP2 JMJD1C JMJD8 JOSD1 JPH1 JPT1 JPX JRK JUN KALRN KANSL1-AS1 KANSL1L KANSL3 KANTR KARS1 KAT2B KAT8 KATNB1 KAZALD1 KAZN
KBTBD11 KBTBD11-AS1 KBTBD11-OT1 KBTBD6 KBTBD6-DT KBTBD7 KCNA2 KCNAB2 KCNB1 KCNB2 KCNC1 KCNC3 KCND1 KCND2 KCNG1 KCNG3 KCNH1 KCNH2 KCNH3 KCNH5 KCNJ8 KCNK1 KCNMA1 KCNQ1 KCTD11
KCTD5 KCTD8 KDM2A KDM2B KDM3A KDM3B KDM4B KDM5A KDM6A KDM6B KDM7A KDM7A-DT KDSR KDSR-DT KF459542.1 KHDRBS1 KHNYN KIAA0232 KIAA0319 KIAA0319L KIAA0408 KIAA0586 KIAA0753 KIAA0930 KIAA1217
KIAA1586 KIAA1671 KIF14 KIF18A KIF1B KIF26B-AS1 KIF5B KIF6 KIFAP3 KIFC1 KLC1 KLF10 KLF13 KLF16 KLF2-DT KLF7 KLHDC10 KLHDC2 KLHDC8A KLHL12 KLHL2 KLHL20 KLHL21 KLHL25P1 KLHL28
KLHL7 KLK10 KLK11 KLLN KLRK1 KLRK1-AS1 KMT2A KPNA7 KPNB1 KPNB1-DT KRABD2 KRABD3 KREMEN1 KRIT1 KRT10 KRT10-AS1 KRT13 KRT15 KRT17 KRT18P12 KRT19 KRT19P2 KRT36 KRT7 KRT75
KRT8 KRT80 KRTAP19-1 KRTAP2-4 KRTAP5-14P KRTCAP2 KSR2 KXD1 L3MBTL3 LAMA3 LAMA4 LAMB3 LAMP1 LAMTOR4 LAPTM4B LARP1 LARS1 LAS1L LASP1 LATS1 LATS2 LBHD1 LBX1-AS1 LCA5 LCMT1
LCN15 LCORL LCP1 LCP2 LDB3 LDHA LDHD LDLR LDLRAP1 LEF1 LEF1-AS1 LEMD3 LEPROTL1 LETM1 LETM2 LGALS1 LGI1 LGI3 LGMN LGR4 LGR5 LGR6 LHFPL5 LHX4 LIG4
LIMA1 LIMCH1 LIMD2 LIMK1 LIMS1 LIN28B LIN37 LIN54 LIN7B LINC-PINT LINC00240 LINC00339 LINC00355 LINC00365 LINC00382 LINC00460 LINC00467 LINC00473 LINC00629 LINC00662 LINC00687 LINC00690 LINC00877 LINC00886 LINC00910
LINC00921 LINC00933 LINC00940 LINC00957 LINC01010 LINC01011 LINC01012 LINC01013 LINC01089 LINC01091 LINC01132 LINC01144 LINC01145 LINC01152 LINC01275 LINC01278 LINC01336 LINC01359 LINC01409 LINC01411 LINC01431 LINC01460 LINC01508 LINC01547 LINC01549
LINC01592 LINC01600 LINC01619 LINC01635 LINC01637 LINC01730 LINC01739 LINC01762 LINC01778 LINC01780 LINC01944 LINC01990 LINC02015 LINC02028 LINC02044 LINC02159 LINC02172 LINC02202 LINC02288 LINC02352 LINC02453 LINC02470 LINC02593 LINC02609 LINC02614
LINC02681 LINC02709 LINC02739 LINC02756 LINC02846 LINC02870 LINC02901 LINC02909 LINC02985 LINC02987 LINC03046 LINC03146 LINC03235 LIPC LIPE LLGL2 LMAN1L LMBRD1 LMNA LMNB1 LMNB1-DT LMNTD1 LMNTD2 LMO1 LMO4
LMX1B-DT LNC-LBCS LNCATV LNCMB1 LNPEP LNX2 LOC100129589 LOC100130612 LOC100131496 LOC100288637 LOC100420066 LOC100506235 LOC100996437 LOC101926907 LOC101927018 LOC101927164 LOC101927344 LOC101927608 LOC101927609 LOC101928107 LOC101928782 LOC101928796 LOC101929269 LOC101929566 LOC101929609
LOC101929718 LOC102723834 LOC105274304 LOC105369167 LOC105369728 LOC105369885 LOC105370024 LOC105370047 LOC105370792 LOC105371062 LOC105371240 LOC105372165 LOC105372295 LOC105372988 LOC105373888 LOC105374971 LOC105376892 LOC107984851 LOC115308161 LOC122526780 LOC124900193 LOC124900198 LOC124900256 LOC124900275 LOC124900414
LOC124900531 LOC124902769 LOC124902815 LOC124903956 LOC124904154 LOC124904522 LOC124904542 LOC124905092 LOC124905176 LOC127814295 LOC284788 LOC388282 LOC389602 LOC392266 LOC645967 LOC646012 LOC730668 LONP1 LONRF1 LOXL1 LOXL1-AS1 LPIN1 LRATD2 LRBA LRBA-AS1
LRCH4 LRFN2 LRFN4 LRIG2 LRMDA LRP10 LRP11 LRP2BP LRP5 LRP6 LRP8 LRRC23 LRRC27 LRRC28 LRRC37A11P LRRC37A17P LRRC37A5P LRRC37B LRRC40 LRRC41 LRRC45 LRRC47 LRRC49 LRRC51 LRRC52
LRRC57 LRRC63 LRRC7 LRRC71 LRRC8B LRRC8C LRRC8C-DT LRRC8D LRRC8E LRRCC1 LRRN4CL LRRTM2 LRWD1 LSM11 LSM14A LSM14B LSM5 LSM6 LSMEM1 LSR LTBP1 LTBP3 LTBP4 LTN1 LTV1
LUCAT1 LURAP1L-AS1 LXN LY6G6C LY6K LYAR LYPD1 LYPD5 LYPD6B LYPLA2 LYSMD4 LYST LZIC LZTS2 MAD1L1 MAD2L1BP MADCAM1 MAEA MAFG MAFK MAGEF1 MAGI1 MAGI2 MAGI2-AS3 MAGIX
MAHAC MALAT1 MALT1 MAMDC4 MAML1 MAML3 MAN1A2 MAN1C1 MAN2A2 MAN2C1 MANSC1 MAOA MAP1A MAP1B MAP2K1 MAP2K3 MAP2K5 MAP2K5-DT MAP3K11 MAP3K14 MAP3K20 MAP3K5 MAP3K6 MAP3K7 MAP3K7CL
MAP4 MAP4K1 MAP4K3 MAP7 MAPK12 MAPK14 MAPK3 MAPK4 MAPK8 MAPK8IP1 MAPKAP1 MAPKAPK3 MAPKBP1 MAPRE1 MAPRE2 MAPRE3 MAPT MARCHF10 MARCHF5 MARCHF7 MARCHF8 MARCOL MARF1 MARK1 MARK3
MARK4 MASP1 MAST2 MAST4 MAT2B MATCAP2 MAZ MBD1 MBD4 MBD5 MBD6 MBLAC2 MBNL1 MBNL3 MCAM MCAT MCC MCCC2 MCCD1 MCF2L MCFD2 MCHR1 MCIDAS MCM3AP MCM9
MCOLN2 MCOLN3 MCRS1 MCTP1 MCTS1 MCUB MDC1 MDFIC MDM2 MDM4 MECOM MECR MED1 MED10 MED12L MED14 MED18 MED20 MED21 MED26 MEF2C MEF2C-AS2 MEF2D MEGF10 MEGF11
MEGF9 MEIS1 MEIS2 MELTF-AS1 MEOX1 MEPCE MET Metazoa_SRP METTL15 METTL17 METTL22 METTL25 METTL2A METTL6 METTL8 MEX3B MFAP3 MFF-DT MFHAS1 MFN1 MFN2 MFSD6 MGAT5 MGC16275 MGLL
MGST2 MGST3 MIA3 MIB1 MICA MICALL1 MID2 MIDN MIEF1 MIER1 MIF4GD MIF4GD-DT MILIP MINDY2 MINDY2-DT MIPEPP3 MIR124-3 MIR1249 MIR1260B MIR1273C MIR1289-1 MIR137HG MIR1915 MIR1915HG MIR194-1
MIR2276 MIR22HG MIR30A MIR3178 MIR320B1 MIR3646 MIR3680-1 MIR3681HG MIR3913-1 MIR3928 MIR3934 MIR4270 MIR4276 MIR4289 MIR4422HG MIR4425 MIR4470 MIR4482 MIR449C MIR4515 MIR4519 MIR4521 MIR4530 MIR4634 MIR4648
MIR4665 MIR4669 MIR4674 MIR4710 MIR4715 MIR4734 MIR4755 MIR4787 MIR5087 MIR5188 MIR544B MIR5581 MIR5689HG MIR5700 MIR575 MIR615 MIR616 MIR6753 MIR6768 MIR6781 MIR6797 MIR6821 MIR6825 MIR762HG MIR766
MIR7845 MIR8073 MIR8077 MIR933 MIR99AHG MIRLET7I MIRLET7IHG MIS12 MIS18A MKLN1 MKLN1-AS MKNK2 MKRN1 MKRN2OS MKRN3 MLF2 MLH1 MLLT10 MLLT11 MLLT3 MLLT6 MMACHC MMADHC MME MMP25
MN1 MNAT1 MNT MNX1 MOB3A MOB4 MORC2 MORC3 MORF4L1 MOSPD1 MOV10 MOXD1 MPC2 MPDZ MPG MPLKIP MPND MPP1 MPP2 MPP7 MPV17L2 MPZL3 MRGBP MROH8 MRPL1
MRPL13 MRPL18 MRPL22 MRPL24 MRPL28 MRPL3 MRPL34 MRPL38 MRPL39 MRPL41 MRPL44 MRPL48 MRPL52 MRPL55 MRPL57 MRPL58 MRPS15 MRPS18B MRPS2 MRPS23 MRPS27 MRPS28 MRPS31 MRPS31P5 MRPS33
MRPS6 MRRF MRTFA MRTFB MSH2 MSI2 MSL1 MSL2 MSL3 MSX2 MT-ND1 MT-TE MT-TL1 MT-TT MT1X MTARC1 MTBP MTCL3 MTCO3P12 MTF2 MTFR2 MTG2 MTHFD1 MTHFD2L MTHFR
MTIF3 MTMR14 MTMR4 MTMR8 MTMR9 MTMR9LP MTNAP1 MTND2P17 MTND4P6 MTND5P11 MTRES1 MTRES1P1 MTUS1 MTUS1-DT MTX1 MTX2 MUC12 MUTYH MVB12A MVP MXD1 MXD3 MXI1 MXRA7 MYC
MYCBP MYCBP2 MYCBP2-AS1 MYCL MYG1 MYH14 MYH2 MYH9 MYL6 MYL6B MYL6B-AS1 MYLIP MYO10 MYO18A MYO1A MYO1B MYO1C MYO1D MYO1E MYO5C MYOCD MYOM2 MYOM3 MYRIP MZT1
N4BP1 N4BP2L1 NAA16 NAA20 NAA35 NAA38 NAA60 NAALAD2 NAB1 NAB2 NABP2 NACA NACC2 NADK NADK2 NAE1 NAGA NAGK NAGLU NALT1 NAP1L1 NAP1L2 NAPA NARF NAT10
NAT14 NAV2 NAV2-AS4 NBAS NBEA NBEAL2 NBN NBPF11 NBR1 NBR2 NCALD NCAM1 NCAM1-AS2 NCBP2 NCBP2AS2 NCBP2L NCBP3 NCDN NCKAP5-AS2 NCLN NCOA2 NCOA3 NCOA7 NCOR1 NCOR2
NCR2 NCR3LG1 NCSTN NDC1 NDE1 NDEL1 NDFIP2 NDFIP2-AS1 NDP-AS1 NDRG4 NDST1 NDST3 NDST4 NDUFA11 NDUFA12 NDUFAF1 NDUFB1 NDUFB11 NDUFB3 NDUFS2 NDUFS7 NDUFV2-AS1 NEAT1 NECAP1 NEDD4
NEDD4L NEFL NEGR1 NEK11 NEK2 NEK7 NEK8 NELFA NELFE NELL1 NEMP1 NEO1 NEURL1-AS1 NEURL4 NEUROG1 NEUROG2 NEXMIF NF2 NFAT5 NFATC2 NFATC3 NFATC4 NFE2 NFE2L2 NFIA
NFIA-AS1 NFIB NFIB-AS1 NFIC NFKB1 NFKBIB NFU1 NFX1 NFYA NFYC NGLY1 NGRN NHERF2 NHLRC3 NHSL1 NHSL3 NID2 NIM1K NIN NINJ2 NIPAL1 NIPBL NIPSNAP2 NKAIN2 NKAPD1
NKILA NKIRAS2 NKPD1 NKX2-2 NLGN1 NLRP1 NMB NME1 NME1-NME2 NME5 NME7 NMNAT1 NOA1 NOC4L NOD1 NOL3 NOL4 NOL4L NOLC1 NOP16 NOS1AP NOTCH1 NOXA1 NOXO1 NPAS3
NPAT NPC1 NPEPPS NPHP4 NPLOC4 NPNT NPRL3 NPW NR0B2 NR1H2 NR2F1 NR3C1 NR3C2 NR4A1 NR4A2 NR4A3 NR6A1 NRAL NRARP NRAS NRAV NRCAM NRDC NREP NRF1
NRG2 NRIP1 NRIP3-DT NRN1L NRP1 NRP2 NRSN2 NRXN3 NSA2 NSG2 NSMCE1 NSMCE2 NSMCE3 NSMCE4A NSUN2 NSUN3 NSUN4 NSUN6 NT5C2 NT5DC2 NT5DC3 NTAN1 NTAQ1 NTN3 NTN4
NTNG1 NTNG2 NTRK2 NUAK1 NUB1 NUDCD1 NUDT10 NUDT17 NUDT18 NUDT4 NUDT6 NUDT7 NUF2 NUMA1 NUP133 NUP155 NUP35 NUP42 NUP43 NUP50 NUP50-DT NUP54 NUP88 NUTF2 NVL
NXN OAF OARD1 ODAPH ODR4 OGDH OGFOD2 OGFRL1 OGG1 OGT OLA1 OLFM3 OLIG1 OLIG2 OLMALINC ONECUT2 OR2I1 ORAI1 ORC2 ORC4 ORMDL1 ORMDL3 OS9 OSBP2 OSBPL10
OSBPL1A OSBPL7 OSBPL8 OSBPL9 OSCP1 OSER1 OSER1-DT OSGEPL1 OSGEPL1-AS1 OSGIN2 OSR1 OTUB1 OTUD7B OVOL2 OXCT1 OXLD1 P2RX6 P3H2-AS1 P3H4 P4HA1 P4HB PACRGL PACS1 PACSIN2 PACSIN3
PADI1 PADI2 PAFAH1B3 PAFAH2 PAICS PAIP2B PAK1 PAK3 PAK5 PALLD PALM3 PAM PAMR1 PANK2 PANO1 PAOX PAPLN PAPSS2 PAQR4 PARD3B PARK7 PARN PARP1 PARP10 PARP12
PARP2 PARP6 PARP8 PAWR PAX2 PAX6 PAXBP1 PAXBP1-AS1 PBK PBLD PBRM1 PBX1 PBX1-AS1 PBX3 PCBD2 PCBP2 PCCA PCDH19 PCDH7 PCDH8 PCDH9 PCDHAC2 PCED1B PCF11 PCGF2
PCGF5 PCID2 PCIF1 PCM1 PCMT1 PCNX3 PCOLCE PCSK1 PCSK5 PCSK7 PCYT1A PDAP1 PDCD10 PDCD2 PDCD6 PDCD6IP PDCD6IPP2 PDCL PDCL3 PDE11A PDE1A PDE1B PDE2A PDE2A-AS1 PDE4A
PDE4B PDE4D PDE5A PDE6D PDE7A PDGFB PDHA1 PDHB PDIA2 PDIA4 PDIA5 PDK1 PDK3 PDK4 PDLIM5 PDLIM7 PDP1 PDSS2 PDXDC1 PDXDC2P PDXDC2P-NPIPB14P PDXK PDZD2 PDZD7 PDZD8
PDZRN3 PEBP1 PEF1 PELO-AS1 PELP1 PELP1-DT PEPD PER1 PERM1 PEX12 PEX13 PEX19 PEX2 PEX26 PEX5L PEX6 PFAS PFDN1 PFKFB4 PFKL PFN2 PGAM1P5 PGAM5 PGBD1 PGBD4
PGBD5 PGD PGK1 PGM2 PGS1 PHACTR3 PHACTR4 PHB1 PHF10 PHF12 PHF13 PHF19 PHF21A PHF23 PHF3 PHF8 PHKA1 PHLDA1 PHLDB1 PHLPP1 PHOSPHO1 PHPT1 PHRF1 PHTF1 PI4K2A
PIAS1 PICART1 PICK1 PIDD1 PIERCE1 PIERCE2 PIF1 PIGB PIGBOS1 PIGL PIGM PIGP PIGQ PIGS PIGV PIH1D2 PIK3AP1 PIK3CA PIK3CA-DT PIK3IP1 PIK3R1 PIK3R3 PIK3R4 PIM1 PIM2
PIN4 PINLYP PIP4P1 PIP4P2 PIP5KL1 PISD PITPNM2 PITX1 PITX1-AS1 PITX2 PIWIL2 PJA1 PKD2L2 PKIA PKIB PKIG PKM PKMYT1 PKP2 PKP4-AS1 PLA2G4E-AS1 PLA2G6 PLAC8 PLAT PLAU
PLAUR PLCB2 PLCH1 PLCXD1 PLCXD2 PLD1 PLD2 PLD3 PLEC PLEKHA5 PLEKHA6 PLEKHA8P1 PLEKHB1 PLEKHB2 PLEKHF1 PLEKHG1 PLEKHG3 PLEKHG4B PLEKHG5 PLEKHH3 PLEKHM3 PLK1 PLK3 PLOD1 PLOD2
PLPP1 PLPP3 PLPP4 PLPP5 PLPPR2 PLS1 PLSCR1 PLXDC1 PLXNA1 PLXNA2 PM20D2 PMAIP1 PMEL PMEPA1 PML PMS1 PMVK PNCK PNISR PNMA2 PNMT PNPLA7 PNPLA8 PNRC2 POC5
POFUT3 POGLUT2 POGZ POLA1 POLA2 POLB POLG POLG-DT POLG2 POLH POLI POLM POLR1C POLR1E POLR2B POLR2H POLR2I POLR2J3-UPK3BL2 POLR2K POLR3B POLR3C POLR3F POLR3G POLR3K POMT1
POP1 POP4 POU2F1 POU2F2 POU3F2 POU6F2 POU6F2-AS1 PPA2 PPARG PPAT PPCDC PPCS PPEF1 PPFIA3 PPFIBP2 PPIB PPIC PPIEL PPIH PPIL3 PPIP5K2 PPM1H PPM1K PPM1K-DT PPM1L
PPOX PPP1CA PPP1CC PPP1R10 PPP1R11 PPP1R12A PPP1R15A PPP1R16A PPP1R18 PPP1R26-AS1 PPP1R35 PPP1R3D PPP1R3E PPP1R3F PPP2R1B PPP2R2B PPP2R3C PPP2R5C PPP3CB-AS1 PPP4R1 PPP4R3A PPP4R4 PPT1 PPT2 PPT2-EGFL8
PPWD1 PRADC1 PRAME PRAME-AS PRANCR PRC1 PRCD PRDM10 PRDM11 PRDM2 PRDX5 PRECSIT PRELID1 PRELID2 PRELID3A PREX1 PRICKLE3 PRIM2 PRKAB1 PRKACA PRKACB PRKAG1 PRKAG2 PRKAG2-AS2 PRKAR1A
PRKCH PRKCH-AS1 PRKCQ PRKCQ-AS1 PRKG1-AS1 PRKRA PRMT2IP PRMT5 PRMT5-DT PRMT7 PRNP PROCR PROM1 PRORP PROS1 PROSER1 PROSER2 PROSER3 PRP4K PRPF18 PRPF3 PRPF31 PRPF38A PRPF40B PRPH
PRPS2 PRPSAP1 PRR13 PRR14 PRR15 PRR15L PRR3 PRRG4 PRRT1 PRRT2 PRRT3-AS1 PRSS22 PRSS23 PRUNE2 PRXL2A PRXL2B PSCA PSD PSD2-AS1 PSD3 PSG4 PSIP1 PSKH2 PSMB1 PSMB2
PSMB3 PSMC1 PSMC3IP PSMD4 PSMD8 PSMD9 PSME2P3 PSME3 PSME3IP1 PSMG1 PSMG2 PSMG3 PSMG3-AS1 PSORS1C1 PSPH PSTPIP2 PTCD1 PTCH1 PTCSC2 PTEN PTENP1 PTENP1-AS PTGER2 PTGIS PTGR1
PTGR2 PTK2 PTK2B PTK7 PTMS PTP4A1 PTP4A2 PTPA PTPN1 PTPN13 PTPN14 PTPN21 PTPN23 PTPN23-DT PTPN4 PTPRB PTPRD PTPRD-AS1 PTPRF PTPRG PTPRG-AS1 PTPRJ PTPRK PTPRM PTPRN2
PTPRR PUM1 PUM2 PUM3 PURA PUS10 PVT1 PWP1 PWWP3A PXMP4 PXN PYCARD-AS1 PYCR2 PYCR3 PYGL PYROXD1 PYURF QSER1 QTGAL QTRT1 R3HCC1 R3HDM2 R3HDM2-DT R3HDM4 RAB11A
RAB12 RAB14 RAB24 RAB26 RAB27A RAB2A RAB30 RAB30-DT RAB31 RAB37 RAB3D RAB3IL1 RAB5B RAB6C-AS1 RAB7A RAB7B RAB8A RAB9A RABEPK RABGAP1L RABGGTA RAC1 RAD1 RAD18 RAD23B
RAD51B RAD52 RAD9B RAE1 RAET1E-AS1 RAET1L RAG2 RAI1 RAI14 RALB RALGAPA1 RALGPS2 RALY RANBP1 RANBP10 RANBP3 RANBP3L RANGRF RAP1GAP RAP2B RAPGEF3 RAPGEF6 RAPH1 RARA RARB
RASA1 RASAL2 RASAL2-AS1 RASD1 RASEF RASGEF1B RASIP1 RASL11A RASSF6 RASSF7 RBBP5 RBBP6 RBBP8 RBBP9 RBFOX2 RBL1 RBM10 RBM18 RBM20 RBM22 RBM23 RBM27 RBM27-POU4F3 RBM28 RBM33
RBM33-DT RBM34 RBM39 RBM42 RBM45 RBM47 RBM4B RBM7 RBM8A RBMS1 RBPJ RC3H1 RC3H1-DT RC3H2 RCAN1 RCAN2 RCAN3 RCBTB1 RCC1 RCN1 RCOR1 RDM1 RDUR RDX REEP1
REEP2 REEP3 REEP5 REL REL-DT RELA REPIN1 RERE RESF1 REST RETSAT REV1 REV3L RFC1 RFESD RFFL RFK RFTN1 RFWD3 RFX2 RFX4 RGL2 RGMB-AS1 RGS14 RGS20
RGS4 RGS5 RGS7 RGS8 RHBDF1 RHBDL1 RHEB RHEBL1 RHOBTB1 RHOBTB2 RHOBTB3 RHOC RHOF RHOJ RHOT1 RHPN2 RIC1 RIC8A RIDA RIGI RILP RIMS2 RIMS3 RINL RIOK1
RIOK3 RIT1 RITA1 RLIG1 RMDN3 RMND1 RMND5B RN7SKP276 RN7SKP92 RN7SL1 RN7SL173P RN7SL2 RN7SL299P RN7SL417P RN7SL446P RN7SL521P RN7SL684P RN7SL735P RN7SL736P RN7SL749P RN7SL774P RNA5SP155 RNA5SP324 RNA5SP440 RNA5SP78
RNA5SP89 RNASE4 RNASE8 RNF10 RNF103 RNF103-CHMP3 RNF11 RNF115 RNF121 RNF128 RNF144B RNF145 RNF157-AS1 RNF168 RNF182 RNF185 RNF186-AS1 RNF19A RNF207 RNF214 RNF215 RNF216 RNF217 RNF220 RNF38
RNF41 RNF43 RNF44 RNPEP RNPEPL1 RNU1-6P RNU11 RNU4-1 RNU4-60P RNU4-72P RNU4ATAC RNU4ATAC16P RNU5A-8P RNU5D-1 RNU5F-1 RNU6-1039P RNU6-107P RNU6-1109P RNU6-1213P RNU6-122P RNU6-29P RNU6-360P RNU6-391P RNU6-398P RNU6-522P
RNU6-532P RNU6-554P RNU6-87P RNU6-920P RNU6ATAC34P RNU6ATAC39P RNU7-27P RNVU1-2 RNVU1-21 RNVU1-34 RNY3 RO60 ROBO1 ROCK1 ROR1 ROR1-AS1 RORA RP1L1 RP9 RP9P RPA1 RPA2 RPAIN RPF1 RPF2
RPGR RPGRIP1L RPH3AL RPL13P5 RPL15P4 RPL21P122 RPL22L1 RPL23 RPL23A RPL26 RPL27 RPL27A RPL35AP17 RPL36A RPL37 RPL37AP9 RPL41 RPL4P6 RPL7P17 RPLP0 RPLP0P10 RPN2 RPRD2 RPS12P7 RPS15P1
RPS17P6 RPS19BP1 RPS27 RPS27L RPS27P30 RPS29 RPS5P5 RPS6KA1 RPS6KA5 RPS6KA6 RPS6KC1 RPS6P8 RPS7P1 RPSA RPUSD4 RRAGC-DT RRAS RRAS2 RRN3P1 RRP1B RRP36 RSBN1 RSPH14 RSPH3 RSRP1
RSU1 RTCA RTL8B RTN4 RUBCNL RUFY1 RUFY3 RUNDC3A RUNDC3B RUNX2 RUSC1 RUSF1 RUSF1-DT RUVBL1 RWDD2B RXFP4 RXRB RYR1 RYR2 S100A10 S100A11 S100A2 S100A4 S100PBP S1PR5
SACK1D SACK1E SACK1G SACM1L SAG SALL1 SALL2 SAMD11 SAMD14 SAMD4A SAMD4B SAMD9 SAR1B SARAF SART3 SASH1 SAT1 SAT1-DT SATB1 SATB2 SAV1 SAXO2 SAXO5 SBNO1 SBNO1-AS1
SCAANT1 SCAI SCAMP1 SCAMP1-AS1 SCAMP3 SCAMP5 SCAND1 SCARB1 SCARNA2 SCAT2 SCD SCDAL SCFD1 SCG5 SCGB1D2 SCGB2A1 SCLT1 SCN1B SCN4B SCN7A SCN8A SCO2 SCOC SCP2 SCPEP1
SCRN3 SCUBE2 SDC1 SDC2 SDC3 SDE2 SDK1-AS1 SEC13 SEC14L1 SEC22B SEC23B SEC24A SEC24D SEC31A SECISBP2L SELENBP1 SELENOK SELENOM SELENOO SELENOW SELPLG SEM1 SEMA3A SEMA3C SEMA3D
SEMA3E SEMA4C SEMA5B SEMA6A SEMA6D SEMA7A SENP6 SEPHS1 SEPSECS SEPTIN1 SEPTIN10 SEPTIN5 SEPTIN7P13 SEPTIN8 SEPTIN9 SERF2 SERINC4 SERPINB1 SERPINB8 SERPINF1 SERPINI1 SERTAD1 SERTAD2 SERTAD3 SERTAD3-AS1
SERTAD4 SESN1 SESN3 SETD1B SETD2 SETD3 SETD5 SETDB1 SETDB2 SEZ6L2 SF3A3 SF3B5 SFN SFR1 SFRP4 SFSWAP SFTPC SFXN2 SFXN3 SFXN5 SGK1 SGK3 SGMS2 SGPL1 SGSM1
SGTB SH2B1 SH2B2 SH2D5 SH2D7 SH3BGRL3 SH3BP2 SH3GL1 SH3GLB1 SH3PXD2A SH3RF1 SH3RF2 SHANK2 SHC4 SHFL SHISA5 SHISA7 SHISA8 SHKBP1 SHOC2 SHQ1 SHROOM3 SHTN1 SIAH1 SIK2
SIK3 SIMC1 SIN3A SINHCAF SIPA1 SIRAL1 SIRAL2 SIRT2 SIRT6 SIX1 SIX5 SKA3 SKAP1 SKAP2 SKI SKIC2 SKIC3 SKIC8 SKIDA1 SKP1 SLC10A7 SLC11A2 SLC12A2 SLC12A2-DT SLC12A6
SLC12A8 SLC12A9 SLC12A9-AS1 SLC16A10 SLC16A11 SLC16A13 SLC16A2 SLC16A3 SLC16A6 SLC16A9 SLC17A5 SLC19A2 SLC1A1 SLC1A4 SLC1A5 SLC20A1 SLC20A2 SLC22A2 SLC22A4 SLC23A2 SLC25A10 SLC25A12 SLC25A13 SLC25A14 SLC25A15
SLC25A16 SLC25A22 SLC25A25 SLC25A29 SLC25A30 SLC25A35 SLC25A36 SLC25A37 SLC25A39 SLC25A44 SLC25A45 SLC25A6 SLC26A11 SLC27A3 SLC29A1 SLC2A1 SLC2A1-DT SLC2A4RG SLC2A7 SLC2A9-AS1 SLC30A10 SLC30A6 SLC30A6-DT SLC30A7 SLC35A5
SLC35D1 SLC35D4 SLC35E1 SLC35F1 SLC35F2 SLC36A1 SLC37A4 SLC38A2 SLC38A2-AS1 SLC39A11 SLC39A13 SLC39A14 SLC39A2 SLC39A3 SLC39A7 SLC3A2 SLC41A1 SLC41A2 SLC44A1 SLC46A1 SLC48A1 SLC49A4 SLC4A11 SLC4A7 SLC4A8
SLC4A8-AS1 SLC50A1 SLC5A3 SLC5A4-AS1 SLC5A5 SLC66A1 SLC66A2 SLC66A3 SLC67A2 SLC68A1 SLC6A15 SLC6A6 SLC6A8 SLC71A1 SLC7A1 SLC7A11 SLC7A2 SLC7A6 SLC7A6OS SLC7A7 SLC7A8 SLC8A2 SLC9A1 SLC9A7 SLC9A7P1
SLC9A8 SLC9B1 SLC9D1 SLCO3A1 SLFN5 SLFNL1 SLMAP SLTM SLX4IP SLX9 SMAD1 SMAD3 SMAD4 SMAD5 SMAD6 SMAD7 SMAP1 SMAP2 SMARCAD1 SMARCAD1-DT SMARCC2 SMARCD3 SMARCE1 SMC3 SMC5
SMCO4 SMCR5 SMCR8 SMG1 SMG1P3 SMG1P5 SMG5 SMG7 SMG7-AS1 SMG8 SMIM10 SMIM12 SMIM14 SMIM14-DT SMIM29 SMIM30 SMNDC1 SMOC1 SMPDL3B SMTNL2 SMUG1 SMYD4 SNAI2 SNAPC2 SNAPC5
SNCAIP-AS3 SND1 SNHG26 SNHG29 SNHG4 SNHG7 SNORA13 SNORA17A SNORA17B SNORA21 SNORA74D SNORA80D SNORD118 SNORD37 SNORD3J SNORD42B SNORD49A SNRNP25 SNRNP35 SNRNP40 SNRPB SNRPB2 SNTA1 SNU13 SNX1
SNX10 SNX11 SNX12 SNX24 SNX25 SNX27 SNX29 SNX29P2 SNX3 SNX4 SNX7 SOAT1 SOCS2 SOD2 SON SORBS1 SORBS3 SORT1 SOS1 SOWAHC SOX2-OT SOX9-AS1 SP2 SP3 SP7
SP8 SP9 SPAG1 SPAG17 SPAG4 SPAG5 SPAG8 SPAG9 SPAST SPATA13 SPATA2 SPATA20 SPATA2L SPATA6 SPATA7 SPATS2L SPECC1 SPEF1 SPEF2 SPEN SPG11 SPHK1 SPICE1 SPIN3 SPINK13
SPNS1 SPOPL SPOUT1 SPP1 SPRED2 SPRY2 SPRYD7 SPSB1 SPSB4 SPTB SPTBN1 SPTBN5 SPTSSB SQLE SQLE-DT SQSTM1 SRA1 SRBD1 SRCAP SRD5A1 SREBF1 SREK1 SRFBP1 SRGAP3 SRP54
SRP72 SRP72P2 SRRM1 SRRM5 SRSF1 SRSF11 SRSF12 SRSF5 SSBP1 SSBP2 SSBP3 SSBP4 SSH1 SSH2 SSR1 SSTR5 SSTR5-AS1 SSX2IP ST13 ST20 ST20-MTHFS ST6GALNAC2 ST7L ST8SIA2 ST8SIA6
STAC STAG2 STAMBPL1 STAP2 STARD13-AS STARD4 STARD7 STAT1 STAT3 STAT6 STC1 STC2 STEAP3 STIL STIM1 STIP1 STK11IP STK16 STK17A STK17B STK25 STK32C STK35 STK4 STK40
STKLD1 STMN4 STMND1 STOML1 STOML2 STON2 STOX2 STPG2 STRA6 STRADB STRC STRIP2 STRN STRN3 STT3A STUB1 STX16 STX16-NPEPL1 STX18 STX18-AS1 STX3 STX4 STX8 STXBP4 STXBP5
STXBP5L STXBP6 SUB1 SUCO SUGCT SUGT1 SUGT1-DT SUGT1P1 SUGT1P3 SUGT1P4-STRA6LP SUGT1P4-STRA6LP-CCDC180 SULF1 SULF2 SULT1C2 SULT2B1 SULT6B1 SUMO1 SUN2 SUPT20H SUPT3H SUPT5H SUSD1 SUSD4 SUV39H1 SVIL
SVOP SYBU SYCP2L SYDE2 SYNCRIP SYNE1 SYNE2 SYNE3-AS1 SYNGR2 SYNGR3 SYNJ1 SYNPO SYNRG SYPL1P2 SYTL1 TAB1 TAB2 TACC1 TACC2 TACC3 TACO1 TACR1 TADA1 TAF1 TAF13
TAF1A TAF1A-AS1 TAF1D TAF2 TAF4B TAF6 TAGLN2 TANC1 TAOK1 TARDBP TARS1 TARS2 TASOR TAX1BP1-AS1 TBC1D1 TBC1D10A TBC1D14 TBC1D16 TBC1D2 TBC1D22B TBC1D30 TBC1D4 TBC1D5 TBC1D8 TBC1D8B
TBCA TBCB TBCD TBK1 TBL1X TBP TBPL1 TBX3 TBX6 TC2N TCAF1 TCAP TCEAL4 TCERG1 TCF19 TCF4 TCF7L2 TCIRG1 TCP1 TCP11L2 TCTN1 TDH TDP1 TDRKH TEAD3
TEAD4 TECPR1 TECPR2 TECR TEDC1 TEDC2-AS1 TEF TEFM TEN1 TEN1-CDK3 TENM4 TENT4A TENT4B TES TESK2 TEX10 TEX46 TFAP4 TFB2M TFCP2 TFPT TGFBI TGFBR2 TGIF1 TGILR
THADA THAP1 THAP10 THAP5 THAP7 THBS3 THBS3-AS1 THEM4 THOC2 THOC5 THRA THRAP3 THUMPD3 THUMPD3-AS1 TIAL1 TIAM1 TIAM2 TIGAR TIMM50 TIMM9 TIMMDC1 TIMP1 TIMP2 TINF2 TIPARP
TIPIN TJP1 TJP2 TJP3 TLCD1 TLCD3B TLCD4 TLCD4-RWDD3 TLE1 TLE1-DT TLE2 TLE3 TLE4 TLE5 TLE6 TLK1 TLK2 TLL2 TLN2 TLNRD1 TLR5 TLX1 TLX1NB TLX3 TM7SF3
TM9SF1 TM9SF3 TM9SF4 TMA16 TMBIM1 TMBIM4 TMBIM6 TMC7 TMCC3 TMED1 TMED2 TMEFF2 TMEM100 TMEM101 TMEM102 TMEM105 TMEM109 TMEM109-DT TMEM11 TMEM116 TMEM120A TMEM120B TMEM123 TMEM123-DT TMEM126A
TMEM127 TMEM129 TMEM130 TMEM131L TMEM132B TMEM141 TMEM145 TMEM147 TMEM147-AS1 TMEM14C TMEM150C TMEM161B TMEM161B-DT TMEM164 TMEM167B TMEM181 TMEM182 TMEM184A TMEM191A TMEM191C TMEM198 TMEM205 TMEM214 TMEM217 TMEM219
TMEM242 TMEM243 TMEM248 TMEM255A TMEM258 TMEM259 TMEM260 TMEM267 TMEM33 TMEM35B TMEM38B TMEM50A TMEM50B TMEM52 TMEM59L TMEM62 TMEM63B TMEM65 TMEM79 TMEM87B TMEM9 TMEM94 TMIGD1 TMOD1 TMPO
TMPOP2 TMSB10 TMSB15B TMT1A TMT1B TMTC2 TMTC4 TMX3 TNC TNFAIP2 TNFAIP3 TNFAIP8 TNFRSF10B TNFRSF19 TNFRSF9 TNIK TNIP1 TNK2 TNKS TNNT1 TNPO1 TNPO3 TNRC18 TNRC6A TNRC6B
TNRC6C TNS2 TOB2 TOE1 TOM1 TOM1L1 TOM1L2 TOMM34 TOMM6 TOP3A TOP3B TOP6BL TOPORS TOR1AIP1 TOR3A TP53 TP53BP1 TP53I11 TP53INP2 TP53TG5 TPBG TPCN1 TPD52L1 TPI1P2 TPM1
TPM3 TPM3P9 TPR TPRA1 TPRN TRA2B TRABD TRAF3 TRAF3IP2 TRAF3IP2-AS1 TRAF4 TRAF5 TRAK2 TRAM1L1 TRAM2 TRAM2-AS1 TRAPPC10 TRAPPC12 TRAPPC14 TRAPPC2 TRAPPC6B TRAPPC9 TRDMT1 TRIB1 TRIB3
TRIM15 TRIM21 TRIM26 TRIM27 TRIM35 TRIM36 TRIM37 TRIM38 TRIM39 TRIM44 TRIM46 TRIM52 TRIM56 TRIM6 TRIM6-TRIM34 TRIM62 TRIM65 TRIM68 TRIM9 TRIO TRIP10 TRIP12 TRMO TRMT112 TRMT1L
TRMT2A TRMU TRNAU1AP TROAP TRPC4 TRPC7 TRPV2 TSACC TSC22D1 TSC22D2 TSC22D3 TSC22D4 TSEN15 TSEN2 TSHZ2 TSHZ3 TSKU TSKU-AS1 TSNAXIP1 TSPAN12 TSPAN15 TSPO TSTD1 TSTD3 TTC1
TTC13 TTC19 TTC21A TTC23 TTC23L TTC23L-AS1 TTC3 TTC38 TTC39A TTC7A TTC7B-AS2 TTC9B TTF1 TTF2 TTI2 TTLL13 TTLL5 TTLL6 TTLL7 TTLL8 TTYH2 TUBA1A TUBA1B TUBA1C TUBA3FP
TUBB3 TUBD1 TUBG2 TUBGCP6 TUFM TUFT1 TULP4 TUSC3 TUT1 TVP23B TWF2 TXLNG TXN TXNDC11 TXNDC12 TXNDC17 TXNIP TXNRD1 TXNRD2 TYK2 UACA UAP1 UBA1 UBAC1 UBAP1L
UBASH3B UBC UBE2D3 UBE2F UBE2F-SCLY UBE2G1 UBE2H UBE2K UBE2L5 UBE2O UBE2Q2 UBE2Q2P1 UBE2Z UBL3 UBL7 UBL7-DT UBOX5 UBQLN1 UBQLN1-AS1 UBR4 UBR7 UBTF UCHL5 UCKL1 UGCG
UGP2 UHMK1 UIMC1 ULBP2 ULK3 ULK4 UNC119 UNC45A UNC50 UNC5C UNK UPF3B UPP1 UPP2 UPRT UQCC1 UQCC4 UQCR11 UQCRB UQCRB-AS1 UQCRQ USE1 USF2 USP1 USP11
USP18 USP2 USP20 USP22 USP24 USP27X USP27X-DT USP3 USP3-AS1 USP30 USP32 USP33 USP39 USP4 USP43 USP48 USP49 USP53 USP54 USP6NL USP7 USP8 USP9X USPL1 UST
UTP14A UTP25 UTP3 UTP6 UTRN UTS2 UVRAG VAC14 VAMP1 VAMP2 VAMP4 VANGL1 VAPA VARS1 VARS2 VASH2 VASP VAV2 VAV3 VCF1 VCL VCP VDAC2 VDAC3 VDR
VEGFA VESTAR VEZF1 VGLL3 VGLL4 VIM VIM-AS1 VLDLR VLDLR-AS1 VMA22 VMAC VMP1 VPS11 VPS13A VPS13B VPS13B-DT VPS13C VPS18 VPS25 VPS29 VPS33A VPS33B VPS33B-DT VPS36 VPS37A
VPS4B VPS50 VPS51 VPS72 VSIG10 VSNL1 VSTM2B VSTM2B-DT VTA1 VTRNA1-2 VWA2 VWA3B VWA7 VWA8 VWDE WAPL-DT WARS1 WASHC4 WASHC5 WASL WBP2 WBP4 WDFY2 WDFY3 WDFY3-AS2
WDR1 WDR11 WDR11-DT WDR20 WDR24 WDR25 WDR26 WDR3 WDR38 WDR43 WDR44 WDR45 WDR55 WDR5B WDR6 WDR62 WDR70 WDR74 WDR76 WDR77 WDR82 WDR90 WEE1 WEE2-AS1 WFDC21P
WFDC3 WHAMM WHR1 WHRN WLS WNT5A WRAP53 WSCD1 WSCD2 WTIP WWTR1 XKR6 XKRX XNDC1N XPO1 XPO5 XPO6 XPOT XPR1 XRCC1 XRCC6 YARS1 YARS2 YBEY YBX3
YES1 YIF1B YIPF3 YJU2 YJU2B YKT6 YPEL5 YRDC YTHDF1 YWHAE YWHAZ Y_RNA Z82244.2 Z99943.1 ZBED8L ZBTB1 ZBTB10 ZBTB18 ZBTB2 ZBTB21 ZBTB22 ZBTB24 ZBTB32 ZBTB35 ZBTB37
ZBTB38 ZBTB42 ZBTB48 ZBTB49 ZBTB5 ZBTB7B ZBTB7C ZC2HC1A ZC3H12C ZC3H15 ZC3HAV1 ZCCHC12 ZCCHC14 ZCCHC2 ZCCHC24 ZCCHC8 ZCWPW1 ZDHHC13 ZDHHC17 ZDHHC2 ZEB2 ZER1 ZFAND3 ZFAND6 ZFHX3
ZFHX4 ZFHX4-AS1 ZFP14 ZFP30 ZFP36L1 ZFP62 ZFP64 ZFP69B ZFTA ZFX ZFYVE19 ZFYVE28 ZFYVE9 ZHX1 ZHX1-C8orf76 ZIC2 ZKSCAN2 ZKSCAN3 ZMAT3 ZMIZ1 ZMIZ1-AS1 ZMPSTE24 ZMYM5 ZMYM6 ZMYND12
ZMYND15 ZMYND8 ZNF107 ZNF133 ZNF138 ZNF143 ZNF143-AS1 ZNF155 ZNF165 ZNF174 ZNF184 ZNF213 ZNF213-AS1 ZNF217 ZNF225 ZNF225-AS1 ZNF226 ZNF227 ZNF232 ZNF232-AS1 ZNF233 ZNF263 ZNF273 ZNF277 ZNF277-AS1
ZNF28 ZNF280B ZNF280C ZNF281 ZNF283 ZNF285 ZNF3 ZNF30 ZNF321P ZNF326 ZNF335 ZNF345 ZNF346 ZNF35 ZNF385B ZNF397 ZNF398 ZNF410 ZNF423 ZNF425 ZNF431 ZNF436-AS1 ZNF438 ZNF44 ZNF441
ZNF443 ZNF449 ZNF45 ZNF451 ZNF461 ZNF468 ZNF48 ZNF487 ZNF503 ZNF503-AS1 ZNF503-AS2 ZNF512 ZNF516-AS1 ZNF518A ZNF521 ZNF524 ZNF529 ZNF529-AS1 ZNF532 ZNF536 ZNF544 ZNF546 ZNF555 ZNF564 ZNF567
ZNF575 ZNF576 ZNF580 ZNF581 ZNF589 ZNF599 ZNF608 ZNF609 ZNF616 ZNF641 ZNF644 ZNF652 ZNF652-AS1 ZNF654 ZNF655 ZNF664 ZNF672 ZNF680 ZNF684 ZNF687 ZNF687-AS1 ZNF688 ZNF689 ZNF696 ZNF697
ZNF703 ZNF740 ZNF75D ZNF76 ZNF761 ZNF768 ZNF775 ZNF786 ZNF790 ZNF799 ZNF800 ZNF808 ZNF821 ZNF83 ZNF839 ZNF845 ZNF852 ZNF860 ZNF862 ZNF875 ZNF888 ZNF92 ZNHIT2 ZNHIT3 ZNRD2
ZNRF2 ZRANB3 ZSCAN10 ZSCAN16-AS1 ZSCAN20 ZSCAN31 ZSCAN32 ZSWIM7 ZYG11B ZYX ZZEF1 ZZZ3
